Disease: congenital bile acid synthesis defect 1
Species: Homo sapiens
Database: Alliance of Genome Resources disease annotations
Description: A congenital bile acid synthesis defect characterized by progressive cholestatic liver disease, giant cell hepatitis, malabsorption of fat and fat-soluble vitamins, increased serum bilirubin and decreased serum cholesterol that has material basis in homozygous or compound heterozygous mutation in the HSD3B7 gene on chromosome 16p.
Identifier: DOID:0111071
Synonyms: 3-beta-hydroxy-delta-5-C27-steroid oxidoreductase deficiency; CBAS1; Congenital Bile Acid Synthesis Defect Type 1 (CBAS1); deficiency of 3-beta-hydroxy-delta-5-C27-steroid oxidoreductase; HSD3B7-RELATED CONDITION
Parent terms: is a congenital bile acid synthesis defect
Evidence codes: IAGP association of genotype and phenotype

Associated genes (1):
- HSD3B7 (hydroxy-delta-5-steroid dehydrogenase, 3 beta- and steroid delta-isomerase 7): implicated, IAGP
